Relations of Homo sapiens ZNF442 in curated interaction databases, through Pathway Commons

ZNF442 interacts with HNF1A (BIND) [PMID 14988562]; HNRNPU (IntAct/BioGRID) [PMID 30021884]; NR3C1 (BioGRID) [PMID 31182584].